GO term: positive regulation of ERBB3 signaling pathway
Species: Canis lupus familiaris
Database: Gene Ontology annotations
Description: Any process that activates or increases the frequency, rate or extent of ERBB3 signaling pathway.
Identifier: GO:1905580
Synonyms: positive regulation of ERBB3 signalling pathway; positive regulation of HER3 signaling pathway; positive regulation of receptor tyrosine-protein kinase erbB-3 signaling pathway; up regulation of ERBB3 signaling pathway; up regulation of ERBB3 signalling pathway; up regulation of HER3 signaling pathway
Parent terms: is a positive regulation of ERBB signaling pathway; is a regulation of ERBB3 signaling pathway
Regulates: positively regulates ERBB3 signaling pathway
Aspect: biological process
Evidence codes: IEA electronic annotation

Genes annotated directly (1):
- RTN4 (reticulon 4): involved in, IEA
